microRNA set: toll-like receptor signaling pathway (GO:0002224)
Species: Homo sapiens
Database: miEAA, GO Annotations indirect mature

microRNAs (405):
hsa-let-7a-5p, hsa-let-7b-5p, hsa-let-7c-5p, hsa-let-7d-5p, hsa-let-7e-5p, hsa-let-7f-5p, hsa-let-7g-5p, hsa-let-7i-5p, hsa-miR-1-3p, hsa-miR-100-5p, hsa-miR-101-5p, hsa-miR-105-5p, hsa-miR-106a-5p, hsa-miR-106b-5p, hsa-miR-10a-3p, hsa-miR-1207-5p, hsa-miR-1224-3p, hsa-miR-1226-3p, hsa-miR-1228-3p, hsa-miR-1229-3p, hsa-miR-1229-5p, hsa-miR-1231, hsa-miR-1233-5p, hsa-miR-1234-3p, hsa-miR-1237-3p,
hsa-miR-124-3p, hsa-miR-1245a, hsa-miR-1248, hsa-miR-1249-3p, hsa-miR-1249-5p, hsa-miR-1253, hsa-miR-1273h-5p, hsa-miR-1288-5p, hsa-miR-129-5p, hsa-miR-1294, hsa-miR-1296-5p, hsa-miR-1304-3p, hsa-miR-1306-5p, hsa-miR-130a-5p, hsa-miR-132-3p, hsa-miR-137-3p, hsa-miR-142-3p, hsa-miR-143-3p, hsa-miR-145-5p, hsa-miR-1468-3p, hsa-miR-146a-5p, hsa-miR-146b-3p, hsa-miR-146b-5p, hsa-miR-149-3p, hsa-miR-150-5p,
hsa-miR-154-5p, hsa-miR-15a-5p, hsa-miR-15b-5p, hsa-miR-16-5p, hsa-miR-17-5p, hsa-miR-181a-5p, hsa-miR-181b-2-3p, hsa-miR-181b-3p, hsa-miR-181b-5p, hsa-miR-181c-5p, hsa-miR-181d-5p, hsa-miR-1827, hsa-miR-186-3p, hsa-miR-1909-3p, hsa-miR-191-5p, hsa-miR-1910-3p, hsa-miR-1911-5p, hsa-miR-1914-3p, hsa-miR-192-5p, hsa-miR-193b-3p, hsa-miR-195-5p, hsa-miR-197-5p, hsa-miR-1976, hsa-miR-19a-3p, hsa-miR-19b-3p,
hsa-miR-202-3p, hsa-miR-20a-5p, hsa-miR-20b-5p, hsa-miR-21-5p, hsa-miR-2114-3p, hsa-miR-212-3p, hsa-miR-215-5p, hsa-miR-218-1-3p, hsa-miR-218-5p, hsa-miR-221-3p, hsa-miR-222-3p, hsa-miR-23a-3p, hsa-miR-23a-5p, hsa-miR-23b-3p, hsa-miR-23c, hsa-miR-25-3p, hsa-miR-2681-5p, hsa-miR-26b-5p, hsa-miR-297, hsa-miR-298, hsa-miR-29a-3p, hsa-miR-302a-3p, hsa-miR-302b-3p, hsa-miR-302c-3p, hsa-miR-302d-3p,
hsa-miR-302e, hsa-miR-3074-5p, hsa-miR-30b-3p, hsa-miR-30c-1-3p, hsa-miR-30c-2-3p, hsa-miR-3122, hsa-miR-3125, hsa-miR-3126-5p, hsa-miR-3128, hsa-miR-3132, hsa-miR-3163, hsa-miR-3178, hsa-miR-3179, hsa-miR-3184-5p, hsa-miR-3185, hsa-miR-3191-3p, hsa-miR-3194-5p, hsa-miR-3196, hsa-miR-3199, hsa-miR-32-5p, hsa-miR-3202, hsa-miR-320a-3p, hsa-miR-324-5p, hsa-miR-328-3p, hsa-miR-330-5p,
hsa-miR-335-5p, hsa-miR-33a-5p, hsa-miR-340-5p, hsa-miR-342-5p, hsa-miR-34a-5p, hsa-miR-361-3p, hsa-miR-3611, hsa-miR-3612, hsa-miR-3622a-3p, hsa-miR-3622b-3p, hsa-miR-363-3p, hsa-miR-3658, hsa-miR-365a-3p, hsa-miR-365a-5p, hsa-miR-365b-3p, hsa-miR-365b-5p, hsa-miR-3662, hsa-miR-3663-5p, hsa-miR-367-3p, hsa-miR-3672, hsa-miR-3674, hsa-miR-3679-3p, hsa-miR-3680-5p, hsa-miR-3686, hsa-miR-3689a-3p,
hsa-miR-3689b-3p, hsa-miR-3689c, hsa-miR-370-3p, hsa-miR-372-3p, hsa-miR-373-3p, hsa-miR-375-3p, hsa-miR-378a-5p, hsa-miR-383-3p, hsa-miR-383-5p, hsa-miR-3913-5p, hsa-miR-3916, hsa-miR-3929, hsa-miR-423-3p, hsa-miR-423-5p, hsa-miR-425-3p, hsa-miR-4262, hsa-miR-4271, hsa-miR-4279, hsa-miR-4286, hsa-miR-4288, hsa-miR-4292, hsa-miR-4300, hsa-miR-4308, hsa-miR-4327, hsa-miR-4420,
hsa-miR-4433a-3p, hsa-miR-4438, hsa-miR-4452, hsa-miR-4455, hsa-miR-4458, hsa-miR-4468, hsa-miR-4476, hsa-miR-4478, hsa-miR-4492, hsa-miR-4498, hsa-miR-4500, hsa-miR-450a-1-3p, hsa-miR-4524a-3p, hsa-miR-455-3p, hsa-miR-4639-3p, hsa-miR-4645-3p, hsa-miR-4649-3p, hsa-miR-4651, hsa-miR-4659a-3p, hsa-miR-4659b-3p, hsa-miR-4664-5p, hsa-miR-4668-5p, hsa-miR-4676-5p, hsa-miR-4680-3p, hsa-miR-4694-3p,
hsa-miR-4694-5p, hsa-miR-4698, hsa-miR-4703-3p, hsa-miR-4707-3p, hsa-miR-4710, hsa-miR-4712-5p, hsa-miR-4717-3p, hsa-miR-4717-5p, hsa-miR-4720-5p, hsa-miR-4722-3p, hsa-miR-4722-5p, hsa-miR-4724-3p, hsa-miR-4725-3p, hsa-miR-4728-5p, hsa-miR-4729, hsa-miR-4731-5p, hsa-miR-4738-3p, hsa-miR-4742-3p, hsa-miR-4743-5p, hsa-miR-4755-3p, hsa-miR-4763-3p, hsa-miR-4768-3p, hsa-miR-4772-3p, hsa-miR-4783-5p, hsa-miR-4786-5p,
hsa-miR-4789-3p, hsa-miR-4794, hsa-miR-4799-3p, hsa-miR-4802-3p, hsa-miR-483-3p, hsa-miR-483-5p, hsa-miR-485-5p, hsa-miR-490-3p, hsa-miR-495-5p, hsa-miR-5001-5p, hsa-miR-501-5p, hsa-miR-503-5p, hsa-miR-504-5p, hsa-miR-5089-5p, hsa-miR-511-3p, hsa-miR-512-3p, hsa-miR-518a-3p, hsa-miR-518b, hsa-miR-518c-3p, hsa-miR-518d-3p, hsa-miR-518f-3p, hsa-miR-5194, hsa-miR-5195-3p, hsa-miR-5197-3p, hsa-miR-519d-3p,
hsa-miR-520a-3p, hsa-miR-520b-3p, hsa-miR-520c-3p, hsa-miR-520d-3p, hsa-miR-520e-3p, hsa-miR-520g-3p, hsa-miR-520h, hsa-miR-526b-3p, hsa-miR-526b-5p, hsa-miR-542-3p, hsa-miR-544b, hsa-miR-548e-5p, hsa-miR-548g-3p, hsa-miR-552-3p, hsa-miR-5588-5p, hsa-miR-5589-3p, hsa-miR-5589-5p, hsa-miR-5591-5p, hsa-miR-562, hsa-miR-567, hsa-miR-5683, hsa-miR-5696, hsa-miR-5697, hsa-miR-574-5p, hsa-miR-575,
hsa-miR-586, hsa-miR-6077, hsa-miR-608, hsa-miR-6081, hsa-miR-6090, hsa-miR-6131, hsa-miR-615-3p, hsa-miR-6165, hsa-miR-619-5p, hsa-miR-627-3p, hsa-miR-628-5p, hsa-miR-630, hsa-miR-632, hsa-miR-636, hsa-miR-640, hsa-miR-6499-3p, hsa-miR-650, hsa-miR-6506-5p, hsa-miR-6511a-5p, hsa-miR-6512-3p, hsa-miR-6513-3p, hsa-miR-6513-5p, hsa-miR-6516-5p, hsa-miR-662, hsa-miR-664a-5p,
hsa-miR-665, hsa-miR-6716-5p, hsa-miR-6717-5p, hsa-miR-6720-5p, hsa-miR-6722-3p, hsa-miR-6726-3p, hsa-miR-6726-5p, hsa-miR-6727-3p, hsa-miR-6731-5p, hsa-miR-6732-3p, hsa-miR-6734-5p, hsa-miR-6737-5p, hsa-miR-6738-5p, hsa-miR-6746-5p, hsa-miR-6747-3p, hsa-miR-6747-5p, hsa-miR-6756-5p, hsa-miR-6757-3p, hsa-miR-6758-5p, hsa-miR-6765-3p, hsa-miR-6766-5p, hsa-miR-6771-5p, hsa-miR-6777-3p, hsa-miR-6778-3p, hsa-miR-6778-5p,
hsa-miR-6779-5p, hsa-miR-6780a-5p, hsa-miR-6780b-5p, hsa-miR-6782-5p, hsa-miR-6783-5p, hsa-miR-6785-5p, hsa-miR-6788-5p, hsa-miR-6790-3p, hsa-miR-6791-5p, hsa-miR-6797-5p, hsa-miR-6799-5p, hsa-miR-6805-5p, hsa-miR-6808-5p, hsa-miR-6812-5p, hsa-miR-6814-5p, hsa-miR-6819-5p, hsa-miR-6820-5p, hsa-miR-6821-3p, hsa-miR-6823-3p, hsa-miR-6827-5p, hsa-miR-6843-3p, hsa-miR-6846-5p, hsa-miR-6848-3p, hsa-miR-6848-5p, hsa-miR-6849-3p,
hsa-miR-6856-5p, hsa-miR-6858-3p, hsa-miR-6859-5p, hsa-miR-6861-5p, hsa-miR-6864-3p, hsa-miR-6867-5p, hsa-miR-6868-3p, hsa-miR-6868-5p, hsa-miR-6871-5p, hsa-miR-6875-3p, hsa-miR-6875-5p, hsa-miR-6876-5p, hsa-miR-6883-5p, hsa-miR-6884-5p, hsa-miR-6890-3p, hsa-miR-6890-5p, hsa-miR-6893-3p, hsa-miR-6893-5p, hsa-miR-7-5p, hsa-miR-7106-5p, hsa-miR-7107-5p, hsa-miR-7113-3p, hsa-miR-7151-3p, hsa-miR-7152-5p, hsa-miR-7153-3p,
hsa-miR-7160-5p, hsa-miR-7162-3p, hsa-miR-744-5p, hsa-miR-758-3p, hsa-miR-762, hsa-miR-769-5p, hsa-miR-770-5p, hsa-miR-7851-3p, hsa-miR-8052, hsa-miR-8053, hsa-miR-8064, hsa-miR-8065, hsa-miR-8066, hsa-miR-8079, hsa-miR-8085, hsa-miR-8087, hsa-miR-8485, hsa-miR-887-5p, hsa-miR-891b, hsa-miR-9-3p, hsa-miR-920, hsa-miR-92a-3p, hsa-miR-92b-3p, hsa-miR-93-3p, hsa-miR-93-5p,
hsa-miR-933, hsa-miR-940, hsa-miR-942-5p, hsa-miR-95-5p, hsa-miR-98-5p
